ZBTB43 (zinc finger and BTB domain containing 43)
Homo sapiens, ChEA3 tissue library, ovary

Content: genes co-expressed with the factor in samples of this tissue

Co-expressed genes (300):
B3GNT7, CCL20, RP11-16E23.4, PLAAT2, CD69, DCP1A, IQCK, PLAUR, PARD6B, MTPAP, PSME2P2, IFI27, HMGN2P4, FXYD4, NDUFC1, NME5, APOBEC3A, RAP2B, PSME2, H3-3B, MGST2, RP4-781L3.1, RP11-544M22.13, ATP6V1G1, RP11-288G3.3,
C6orf62, ING3, SELENOK, OSER1, WTAP, IFITM1, ZNF165, DYNLT1, NKX3-1, IL1RN, S1PR2, CYSTM1, MAP3K8, COQ10B, RP11-500M8.7, GEM, C10orf95, PMAIP1, PPIAP2, KLF10, OSCP1, MAPK1IP1L, EFNA1, FABP3, RP11-288G3.4,
RP11-288E14.2, NGDN, LNX1, SKP1, TPI1, AGR3, COX7A1, NUDT19, BCL10, DNALI1, OCIAD2, RP11-1035H13.3, RRAGB, FAM76A, TMEM242, USP2, ARL14, RP11-49K24.6, APOOL, DEDD, DNAJA1, BROX, RP11-201K10.3, AK6, TECR,
SNRPEP2, RUBCN, TPPP3, CCDC167, PDCL3, POLR1C, SDCBP, RPP21, CTC-260F20.3, CDR2L, IFITM3, DAMA-236L13.20, DUSP10, EIF1B, DAD1, YPEL5, RP11-90O23.1, CXCL3, RND3, LAPTM4A, SLC25A5P1, TMEM265, SOX4, CHP1, HSPE1-MOB4,
CNOT9, RPL22P18, LDHAP4, MAK, MED27, PSMB5, ETFRF1, NRBF2, KLHL31, RP11-886H22.1, NCOA7, RP11-320P11.1, UPK1B, RFPL4AP6, HCST, ABRACL, RPL7P19, DGUOK, PER2, EIF4E, SERINC5, NBDY, GLOD5, DDX47, SYNJ2BP-COX16,
BIRC3, TIMM17A, DCUN1D3, CDC26, RAMAC, IFITM2, PKM, PAN3, RPL17-C18orf32, SRP14, SLC31A2, SLC39A11, PMS2P7, TECRP1, DERL2, POMP, COA3, PKMP4, RP11-139K1.2, B2M, IFIT3, COX6A1, RP11-234B24.6, ATP6V1F, EDN1,
LAMTOR2, SCOC, AC104306.1, NOP16, PSENEN, NDUFB2, MRPL50, MPZL3, TRAPPC2B, CTB-102L5.4, SERPINB9, CTC-454I21.3, PDRG1, RP11-762I7.5, LACTB2, RPS5P2, RP11-268I9.1, CXCL8, CSF2, S100A11, SAT1, ELOB, CTSV, IL17C, RBX1,
GABARAPL2, OST4, GNL2, RBM8A, UTP11, FMC1, RNASEH1, CCNA1, UQCR10, NDUFA12, XXBAC-BPG248L24.12, TBC1D22B, RP11-274E7.2, B3GALT1, TRAF6, IMMP2L, TMSB4XP4, LSM12, CCND3P1, DUSP14, UBE2B, NDUFV2P1, CLDND1, VCF2, TOB1,
MIDEAS, SENP5, PACRG, HIGD1A, DAPP1, RP11-395L14.17, HARBI1, RNASEK-C17orf49, RP11-638I2.10, MRPL32, OVOL1, ZNF474, STX8, UBE2V1, PRPF38A, KCNK1, TMPRSS3, SAP18, TMEM35B, EXOSC8, IRF9, TMEM11, SRP19, SPCS1, MRPL14,
NDUFAF4, PIGT, PCGF1, CH17-270A2.2, CGRRF1, BLOC1S3, TMEM222, TMEM208, SERPINB5, TM4SF1, RP3-382I10.7, BIK, SMN1, FAM32A, SCNM1, MRPL36, SULT1A4, EIF1, ARL6IP5, PTS, EFNA5, CXCL17, ACP1, PPIL4, ETV3,
TMEM60, TNFAIP6, MTIF3, RP11-115A15.2, ARF4, PIN4, DPAGT1, RP11-972L6.2, SEC22B, MRPL22, PNOC, RP11-392A14.9, RPL7P51, LDHBP3, PRDX2, RBM4, HNRNPH2, TRIM16, CAPSL, IER3IP1, EIF2B3, TSPYL1, MICOS10, MEA1, PHPT1,
RP1-95L4.4, BCAP31, SERPINB8, OR10H1, GPN1, TNF, BABAM2, LIPK, STMP1, KLK13, ELOBP1, NT5DC3, TMEM254, CWC25, ZFAND2A, MTFR1L, CNOT4, GNG5, RP11-731J8.1, SGPL1, PDYN, IFI27L1, PSME1, ANXA1, NOP10
